Disease: brittle cornea syndrome 1
Species: Homo sapiens
Database: GenCC gene-disease validity submissions
Identifier: MONDO:0024543

Genes (1):
- ZNF469 (zinc finger protein 469): strong (autosomal recessive, Genomics England PanelApp); strong (autosomal recessive, Labcorp Genetics (formerly Invitae)) PMID:2360354 PMID:14679583; definitive (autosomal recessive, G2P) PMID:18452888 PMID:19661234; strong (autosomal recessive, PanelApp Australia) PMID:18452888 PMID:19661234
